Organism: Gallus gallus
Source: Gene Ontology annotations
Aspect: biological process
Evidence codes: IEA electronic annotation

Genes annotated directly (2):
- GJA5 (gap junction protein alpha 5): involved in, IEA
- RYR2 (ryanodine receptor 2): involved in, IEA

GO term: regulation of AV node cell action potential
Any process that modulates the frequency, rate or extent of action potential creation, propagation or termination in an atrioventricular node myocyte. This typically occurs via modulation of the activity or expression of voltage-gated ion channels.
Identifier: GO:0098904
Synonyms: regulation of atrioventricular node cardiac muscle cell action potential; regulation of AV node cardiac muscle cell action potential
Parent terms: is a regulation of cell communication; is a regulation of cardiac muscle cell action potential
Regulates: regulates AV node cell action potential
